REACTOME_REGULATION_OF_T_CELL_ACTIVATION_BY_CD28_FAMILY
Mus musculus, MSigDB 2026.2.Mm, Reactome pathways

Regulation of T cell activation by CD28 family

Exact source: R-MMU-388841

Members (223):
Adrm1, Akt1, Akt2, Akt3, B3gnt3, Ccnd1, Cd247, Cd274, Cd28, Cd3d, Cd3e, Cd3g, Cd4, Cd80, Cd86, Cdc42, Cdk4, Cops5, Csk, Csnk2a1, Csnk2a2, Csnk2b, Ctla4, Cul1, Cul3,
Dad1, Ddost, Derl1, Derl2, Derl3, Eed, Erlec1, Erlin1, Erlin2, Ezh2, Fyn, Grap2, Grb2, Gsk3b, H2-Ea, H2-Eb1, H2-Eb2, H2ab1, H2ab2, H2ab3, H2ac1, H2ac10, H2ac11, H2ac12, H2ac13,
H2ac15, H2ac18, H2ac19, H2ac20, H2ac22, H2ac23, H2ac24, H2ac4, H2ac6, H2ac7, H2ac8, H2aj, H2ax, H2az2, H2bc1, H2bc11, H2bc12, H2bc13, H2bc15, H2bc18, H2bc21, H2bc22, H2bc23, H2bc24, H2bc26,
H2bc27, H2bc3, H2bc4, H2bc6, H2bc7, H2bc8, H2bc9, H3c1, H3c10, H3c11, H3c13, H3c14, H3c15, H3c2, H3c3, H3c4, H3c6, H3c7, H3c8, H3f3a, H3f3b, H4c1, H4c11, H4c12, H4c14,
H4c16, H4c17, H4c18, H4c2, H4c3, H4c4, H4c6, H4c8, H4c9, Icos, Icosl, Lck, Lyn, Magt1, Map3k14, Map3k8, Mapkap1, Mib2, Mlst8, Mtor, Nek2, Os9, Ost4, Ostc, Pak1,
Pak2, Pak3, Pdcd1, Pdcd1lg2, Pdpk1, Pik3ca, Pik3cb, Pik3cd, Pik3cg, Pik3r1, Pik3r2, Pik3r3, Pik3r5, Pik3r6, Ppp2ca, Ppp2cb, Ppp2r1a, Ppp2r1b, Ppp2r5a, Ppp2r5b, Ppp2r5c, Ppp2r5d, Ppp2r5e, Prkaa1, Prkaa2,
Prkab1, Prkab2, Prkag1, Prkag2, Prkag3, Prr5, Psma1, Psma2, Psma3, Psma4, Psma5, Psma6, Psma7, Psmb1, Psmb2, Psmb3, Psmb4, Psmb5, Psmb6, Psmb7, Psmc1, Psmc2, Psmc3, Psmc4, Psmc5,
Psmc6, Psmd1, Psmd11, Psmd12, Psmd13, Psmd14, Psmd2, Psmd3, Psmd6, Psmd7, Psmd8, Ptpn11, Ptpn6, Rac1, Rbbp4, Rbbp7, Rbx1, Rictor, Rnf185, Rnf5, Rpn1, Rpn2, Rps27a, Sel1l, Skp1,
Spop, Src, Stt3a, Stt3b, Suz12, Them4, Tmem258, Tnfrsf14, Trav16, Trav19, Trbc1, Trbc2, Trbv16, Trib3, Tusc3, Uba52, Uba52rt, Ubb, Ubc, Vav1, Vcp, Yes1, Ywhag
